Organism: Mus musculus
Source: miEAA, miRTarBase mature

microRNAs (1):
- mmu-miR-15a-5p

microRNA set: Mpped1
